Factor: ASPSCR1 (ASPSCR1 tether for SLC2A4, UBX domain containing)
Organism: Homo sapiens
Source: ChIP-Atlas target genes
Method: ChIP-seq peaks within 1 kb of the transcription start site, averaged over public experiments; at most 1,000 genes are listed

Genes ranked by mean peak score (1000):
SPNS1 UBAP2L LTAP1 USP9X PATL1 UBE2Q1 PPP1R3E NAMPT CDK4 USP32 TNFRSF14 MTHFR CLCN6 SLC25A40 DBF4 MTCH2 ADCK1 ILF3 TRPM7 GET4 RRAGC RAB7A CPVL CHN2 SLC25A13
ARFGEF2 PIP4P1 NAPA ESCO1 G6PC3 VPS13C VPS18 CBFA2T2 SORBS3 RRAGD SNX8 LONP1 CATSPERD BIRC7 MLST8 LAMTOR1 GRN M6PR KLRG1 TRIM63 XKR9 LACTB2 NAGLU SLC20A1 GNA13
AFF4 SULT1C2 STX4 CAST BAX RGS3 ZNF84 TMEM116 ERP29 FNIP1 VAT1 TXN HEXA DUSP3 NOL8 CENPP IGF2R LRRC58 PKD1L2 WASHC5 NSMCE2 RORC SEPHS2 DHDDS HNRNPF
TBC1D5 KCNAB2 RAD9A DYRK1A PLAAT3 RAB32 KAT5 HIF1A CD63 SUV39H1 NPC1 TSC1 GFI1B INHBE UBA52 TRAPPC2L GALNS STARD9 TMPPE GLB1 NPC2 ISCA2 COPRS NR1D1 ASAH1
GABARAPL2 VPS26C LARP1 HMOX1 NMRK2 ATP6V1B2 FAM124A TIMM22 PLD6 ANKRD12 NEU1 ACP5 CUL5 THEM6 CAPN3 ZFX GNPDA1 AVPI1 VPS37C MRPL40 HIRA CPEB1 UAP1L1 SYNRG CUTA
CLN6 WDR62 THAP8 MFSD8 ABHD18 DDIT3 IFI30 PPM1H TOP3A SMCR8 MAT1A PER3 SERF2 GIPC1 BLOC1S6 TRIP6 SLK DESI2 NRAS NCOA6 GABARAP CCDC28B PPEF1 SCAND1 SLF2
DR1 PDPR RPP25 SLC61A1 SLC33A1 ATP6V0E1 ZDHHC17 RPL27 EIF3B ATP6V0D1 MRPS15 DENND4B NAGK GM2A GTF2A1 FNIP2 SLC35A4 APBB3 GPNMB LAMP1 SPG11 GFM1 YTHDF1 HPS5 GTF2H1
ATP6V1C1 AGO4 TOR3A SLC3A2 CAMLG MINDY2 TNRC6A SLC9A8 RNF13 B3GAT3 PRKAG2 SLC36A1 CLTC SAE1 DVL2 SPART RIMOC1 HSD17B14 GATAD2A OSGEP APEX1 HBP1 ABHD2 CPQ APP
GPR146 TRAPPC3 ANKRD36 SH2B1 PICALM AFG3L2 YOD1 LRFN4 PTDSS2 CAPZA2 TLK1 SKAP2 FAF1 ATP6V1G1 NKIRAS1 ZZZ3 CAPN7 JAK1 TRAPPC6A BLOC1S3 IFRD1 SPG21 TOMM34 NR1D2 BHLHE40
PFKFB2 VPS11 RAB3IL1 OSBPL6 PTPN23 ALK MAPK3 RNF43 UTP11 CLN3 EEF2K EIF4H GPD2 UNC13D RRAGB NRL ASPSCR1 ZNF318 PLD3 C19orf47 ACSS2 PTBP1 COX5A XYLB PTP4A3
HNF4G KHK BHLHE41 CCDC43 OSBPL1A SMPD1 ELOVL7 GSR SRSF2 MFSD11 UNK UVRAG BOD1 CREBRF ATF2 TOM1 RAD23A DYNLT4 BTBD19 CNP COMMD8 IGFN1 PRDX4 TUFM GPAT4
RBM15 PLK3 ATP13A3 TPP1 CKS2 ASPH TBC1D1 SPAG9 SCAMP3 WDR81 MAX CTCF SNX3 PERM1 RMND1 DCPH1 MAN1C1 TRIM47 CC2D1B SLC16A1 PRMT3 RSL1D1 RAB11FIP4 PTPRM METTL23
JMJD6 LRRC37A3 CLTA MET EIF1 CDKL3 DCK UBE2B NCKAP1 TRMT5 SLC38A6 SLC6A15 TSC22D1 MTHFS KLHL12 CLCN7 STAT3 COX7A2L GARS1 MCRIP1 FITM2 RRP1 AKR1A1 CLIC4 POLR2J3
KCTD7 ZNF620 WDR19 LSM14B STK4 OSTM1 MCOLN1 ORAI3 NEURL2 CTSA CRYM SCAF4 AGAP3 CALR KDM8 PDK3 MAPK6 ANKRD36C GRAMD1B ZNF292 STX7 ARHGAP5 PSMG1 TMEM70 UBE3D
MAP3K2 NAPEPLD HOXC13 RIOK3 TSLIG1 RBBP4 CBX3 SIRT1 ZBTB40 PIAS4 AMDHD2 GIGYF1 DNAJC13 PDS5A CTSF TADA1 TBC1D13 IRX6 USP28 LYRM2 PGAP6 KDM7A PIKFYVE CHFR HEXB
PCM1 ZNF76 RASGRP3 DDX39A ATIC PLEKHA3 DUS3L HSPB2 CRYAB VWCE CDIP1 RPUSD4 SIRAL1 SOCS5 ATP6V0A1 C20orf96 RNF130 CTSK DCAF11 PACS1 CD151 EIF4G1 ICE1 SH3BP2 SLC39A13
TBC1D30 GNS IP6K3 XPNPEP3 ST13 IRF9 RFESD HIBADH COMMD3-BMI1 COMMD3 EPM2A ADAM22 PHF1 COPS7A NPAT ATM PPP1R3D FAM217B PARD6B MOSPD2 FANCB MRNIP OSGIN1 LCORL GAA
SLC4A2 U2SURP ACAD9 KHDRBS1 GNAI2 RTN3 STAT1 SRRM1 LYSET MOAP1 GUF1 COMMD5 BAIAP2 USP2 KBTBD2 RAB9A RHBDD3 EWSR1 FAM174C NIFK THNSL1 LAMTOR4 PPP1R12B TRMO MNT
TNFAIP3 EEPD1 SNRPF HAGHL ZBTB25 ZBTB1 CYTH1 ZNFX1 PLA2G6 HINFP ANKRD10 GNB2 UBN1 GLYR1 ARL4A WIPI1 UBTD1 MMS19 SSH1 WASHC2C CAMTA1 ISG20 CTSC NUDCD3 LGALS8
LPIN2 SBNO1 ZCCHC3 UBE2K TOMM20 PKIB TANGO2 TFAP4 EIF4A3 MTMR14 SLC37A4 ADSS2 DOK7 FOXRED2 SET RNMT RAB6A MIMS1 COMMD4 STARD10 G0S2 DNASE1L1 AP5Z1 CH25H SLC25A18
ZBTB37 CD164 STX8 CFAP52 SMDT1 HMGCL DPP7 TEN1 ACOX1 VAC14 GTPBP6 SLC66A1 AKR7A2 C15orf40 EPHA5 ATXN2L HNRNPH2 SLC71A2 COA7 FNBP4 ADAM10 SCAMP4 ADAT3 SCPEP1 SCD
KCNJ4 C15orf61 MCOLN3 BRI3 VAPA RPA3 RTL10 GNB1L PUM2 UNC79 BTBD7 YWHAG HNRNPL FADS2 FBXL17 MAFG PTP4A2 PCBP1 KDM4C CMTR2 NPTN ELAC1 STX3 LIG3 CHIC2
BNIP2 NDUFAF5 ESF1 R3HDM2 MAP2K7 UFSP1 SSBP1 BICD1 BIRC6 KPNA7 SCARB1 INKA2 HPS1 SLC25A10 TBK1 THRAP3 SLFN5 RHOQ MAZ ATP6V1E2 STAMBPL1 SPATA12 QTRT1 GBA1 PES1
FAM81A SUPV3L1 ZBED3 SRPX KCTD5 GK MBD6 MLLT10 PAXX MAST2 CRY1 SCGB1D2 FSD2 SRSF11 OTUD3 TGIF1 TRMT112 PRDX5 ZNF354B PAXBP1 MORC3 RAD51B NF2 LSM5 AVL9
VEGFB TSC22D4 FAM167B FAM168B ZC3H6 EIF2S3 RILP HSD3B7 RAN AP3D1 DDX42 CCDC47 OSBPL8 MED26 SMARCA4 FUCA2 MRPL34 TENT4A TRIM72 PPP1R18 PSMC4 PEPD TBL2 ANGPTL2 GOLGA5
SELENOH ADGRG1 RARG NDRG1 FBXL5 PRRC2C HS1BP3 TCN2 POLM PPT1 PCNX4 TIGD6 HMGXB3 TXLNA PIP4P2 TMEM97 RAB3GAP2 SOD2 CHKA CCSER2 FZD5 RHEBL1 PRR5L VPS26A CLK1
SERPINE1 CATSPERE CLIP4 AKAP1 TIGD2 ATP7A TACC2 CNNM2 NAGPA SKIC3 ARSK TRIM65 UTP18 MBTD1 RNF14 STT3A TNFSF9 ANK1 TRAF5 CLCN4 PAK1IP1 C6orf52 PIGW MYO19 SSH2
GZF1 AKAP8 CCDC78 TCIRG1 VPS35L PEBP1 CNKSR2 MPV17 ARHGDIA AMZ2 DYM WTAP MRPL45 KCNH1 ZC3H18 KLHL38 ST6GALNAC2 PDCL3 DDX10 RPS6KA4 PRUNE2 PTPN1 MRPL27 EME1 SLC25A32
DCAF13 RELL1 PXDC1 PGRMC2 ZNF438 MYBL1 SF3B1 NUP188 DOLK ZNF706 SERTAD2 ZNF768 FADS1 GTF3C4 DDX31 CYP20A1 CROCC SNX13 SNX27 TP53BP1 TRMT2A RANBP1 PARP2 TRAF4 LIN54
DHRS4 AATF ATP6V1H CAMKK1 MSANTD3 TMEM126B ESR2 DLG2 LRRC42 IFT25 CALD1 CNPY2 OTUD1 NBN BBS9 S100A3 PMVK CAD PLSCR1 PXN TIMM44 CPNE8 RBM15B CIART DCAF5
REPIN1 TCAIM MIDEAS ADK B2M STRN HACL2 SIAH1 PEX5 ANK2 ZC3H11A ERBIN TMEM14C URGCP CIPC EP300 SCAF11 SHMT2 SLC38A7 SLC25A6 ANKRD36B SRGAP1 CAMK2D GMEB2 SNRPA
ACTMAP VEZT FGD6 VPS4B TAF6L RBPJ NME1-NME2 NME1 CARNMT1 HSPA4 PEAK1 HMG20A SGTA PRELID3A CXXC5 HSPA9 SMAD3 RAB26 EFHD2 CERK TKFC DDB1 CTDP1 SYNCRIP ARHGEF28
GFPT1 PPP6R1 LRRC37B ZFYVE26 TEX10 RAI14 THAP7 PMP22 TMEM273 EIF4B B3GALNT2 PMS2 AIMP2 MRPL38 BPTF INO80 GPRC5A UPF3A TMEM141 LRP12 UBE4B UBE2D3 UTP3 ELK1 ECHDC1
STT3B GALE PPRC1 USF2 PABPN1 SLC39A14 COXFA4L3 BNIP3L LARP4B MITD1 ARL2 GGCT CNPPD1 ACOT7 TTLL4 TOLLIP SENP8 PLBD2 MYO9A SLC35A5 ATG3 TUBB4B LTBR ZC2HC1C ACYP1
UBTF MARVELD3 NME2 PLCH2 RSAD1 TARBP1 WDR35 ATP2B1 PRKCSH ODAD3 RETREG2 PKD1 ODC1 SLC26A11 SGSH SEPTIN9 SRRD PHLPP1 HPS4 UBE2D4 ARNT ALG1 PDE12 TM4SF19 PDHX
APIP KLF3 BFAR ATP6V1E1 ACSL1 TMEM106B HNRNPA2B1 RC3H2 EIF3D ASXL2 WASHC2A PRICKLE3 TRIM37 ARHGAP28 CHMP4A TMEM170B KLHDC2 RALGDS PKNOX1 MXRA7 RBM28 NXT1 TAF4B ICAM1 DPP3
RABGAP1L ZNRF2 PPP1R3B ATP5MC1 RMC1 MICALL1 PPIA CTSL COMMD9 HLF RENBP MCUR1 SLC35B2 RSRP1 FBXO7 PLD1 SNX19 ZNF106 EFEMP2 SYTL2 QTMAN GMPPA TGFB2 CYSTM1 CTSD
SUPT16H KLF6 TTC3 PIGP MIA3 MRPL48 FBRS ZNF248 PRR7 SYT17 PINX1 CD68 SNX2 C6orf89 SUCLA2 KLF4 ABLIM1 RNF141 RNF149 HRH1 NINJ2 CKMT2 MAFF RAD52 FOSL2
TRIP4 THAP12 GVQW3 TIMM13 CLCN5 REXO2 FKBP5 ANGEL1 MRPL58 COX7A2 CHRM4 CIZ1 CYC1 DNAAF2 SH3BGR LSS LCA5L VPS33A RBM6 TNRC6B GOLGA4 ANKRD1 LAMTOR3 PCGF1 POGK
AHCY POLR3E KICS2 ATXN7L3 ALDH3B1 GPRASP3 USP36 KAZN TMEM87B SATL1 RITA1 DDX54 PRICKLE2 FSTL3 SERGEF SGO1 EPOP ABHD12 TPM1 LY96 KPNA3 MED28 BCAS4 MTMR10 CNTLN
